Curated Gene Ontology annotations of one organism
Evidence codes: IPI physical interaction

protein binding (molecular function, GO:0005515)
- Q9WQX5 (p46): enables, IPI with UniProtKB:Q9BQA5 PMID:17577209

Organism: Rice tungro bacilliform virus
